# monoatomic cation efflux transmembrane transporter activity

Organism: Nakaseomyces glabratus CBS 138
Source: Gene Ontology annotations
Aspect: molecular function
Evidence codes: IDA direct assay

Enables the transfer of a cation or cations from the inside of the cell to the outside of the cell across a membrane.

Genes annotated directly (2):
- CNH1: enables, IDA PMID:20942808
- ENA1: enables, IDA PMID:20942808

Identifier: GO:0046583
Synonyms: cation efflux permease activity
Parent terms: is a monoatomic cation transmembrane transporter activity; is a efflux transmembrane transporter activity
